articulation disorder
Xenopus tropicalis, Alliance of Genome Resources disease annotations

A speech disorder that involves mispronouncing speech sounds by omitting, distorting, substituting, or adding sounds which can make speech difficult to understand.

Identifier: DOID:4186
Synonyms: articulation disorders; articulation impairment; developmental articulation disorder; developmental articulation disorders; disarticulation disorder; disarticulation disorders
Parent terms: is a speech disorder
Child terms with annotated genes: stuttering (1); Dysarthria (1)
Evidence codes: IEA electronic annotation

Associated genes (3):
- cntnap2 (contactin associated protein 2): implicated via orthology, IEA based on CNTNAP2 (Hsa)
- f5 (coagulation factor V (proaccelerin, labile factor)): implicated via orthology, IEA based on F5 (Hsa)
- foxp2 (forkhead box P2): implicated via orthology, IEA based on FOXP2 (Hsa)

Further genes annotated to more specific terms (2):
- ap4e1 (adaptor related protein complex 4 subunit epsilon 1)
- polg (polymerase (DNA) gamma, catalytic subunit)
